Organism: Mus musculus
Source: miEAA, miRTarBase mature

microRNAs (1):
- mmu-miR-184-3p

microRNA set: Numbl
